Organism: Xenopus laevis
Source: Gene Ontology annotations
Aspect: molecular function
Evidence codes: IEA electronic annotation

Genes annotated directly (2):
- cox10.S: enables, IEA
- cox10.L: enables, IEA

GO term: protoheme IX farnesyltransferase activity
Catalysis of the reaction: protoheme IX + (2E,6E)-farnesyl diphosphate + H2O = heme O + diphosphate.
Identifier: GO:0008495
Synonyms: haem O synthase activity; heme A:farnesyltransferase activity; heme O synthase activity; protohaem IX farnesyltransferase activity
Parent terms: is a prenyltransferase activity
